ZNF569 (zinc finger protein 569)
Homo sapiens, ChEA3 tissue library, prostate

Content: genes co-expressed with the factor in samples of this tissue

Co-expressed genes (300):
ZNF420, ZNF607, ZFP1, RAD17, MIER3, C3orf38, ZNF24, ALG10, IFT70A, ZNF883, ZNF354C, ZNF271P, TRUB1, C21orf91, CTD-2331H12.8, DCUN1D1, BBS7, LMBRD2, THAP9, SLC30A9, B4GALT6, COPS2, ZFY, POT1, OBI1,
RPRD1A, TRMT1L, ZNF730, UBE2K, UHMK1, HSPA14, CCNG1, BROX, CSNK1G3, ZNF45, ZNF256, STRBP, RP11-27I1.4, RP11-611O2.3, ZNF658B, GET1, GTF2A1, ZNF260, FRG1JP, MRPL46, DNAAF19, ZNF770, LIAT1, SLC30A5, AC084219.2,
AGGF1, KBTBD3, NBEAP3, LCORL, ZBTB14, RPAP3, PMS2, ZBTB6, ELMOD2, SLF1, RNF2, ZNF845, ATP6V1A, FAM114A2, ST7, EAF1, LYPLAL1, TCAIM, ZNF582, NSL1, IFT70B, PRPH, FBXO28, TTLL1, ATPSCKMT,
CUL5, KDM1B, MRPL19, TBCE, LYPD8, NLN, ZNF146, NT5DC1, NDUFV2, ZNF229, RP11-195F19.5, CARNMT1, ZBTB41, TWF1, ZNF92, DCLRE1A, NUDT21, INCA1, CAAP1, FKTN, TSLIG3B, ZNF510, GFM1, OCIAD1, GALNT1,
ASF1A, EXOC5, ZNF391, ZNF322, NDUFV2P1, MFAP3, GFM2, RIMOC1, VBP1, CCDC117, THAP10, ZNF57, API5, MMUT, SMIM26, OSGEPL1, UNC119B, PRPF18, SPA17, ZNF222, NUS1, ST13, SLC35A5, RMI1, ZNF879,
LANCL1, ZFP37, GNPDA2, ZNF143, SUGT1P1, CDC40, DDX6, THUMPD3, TXNRD3, AP5M1, PRPSAP2, MACIR, KLHL28, FBXO45, HBS1L, KIAA1586, IMPACT, GTPBP10, RP1-152L7.5, GUF1, ZNF286A, LMLN, SPAST, PPP4R2, UBE2V2,
BRMS1L, GPAM, DHX40, AC011043.2, AC011841.1, AASDHPPT, CDC123, SVIP, POLDIP2, ARPP19, DCTN4, ZNF410, ODAD4, EID1, ZNF138, NUDT12, ZNF137P, FAM27D1, AIDA, SMIM10L1, ETFRF1, ZKSCAN2, MYNN, CTD-3105H18.16, SMIM15,
CYB5B, MTFR1, OSTCP1, IQCH, PRKAA1, UBA3, TRAPPC8, SLC44A1, MATR3, HACD3, SELENOI, BBS10, HCN2, RRM2B, ZNF287, TRAPPC13, CNOT10, NAP1L1, RBM34, CPNE3, FAM187A, SUZ12, ANKRD18EP, SCAMP1, ZNF77,
KBTBD7, PIP4P2, FIGNL1, PARP16, RAB39B, DCAF12, FRG1BP, HSDL2, ZNF816-ZNF321P, CCT8, TDRKH, SEPTIN3, C18orf54, PRIMPOL, FAM199X, DUXAP8, SCOC, G2E3, TMEM258, RP11-111F5.5, SGPP1, C2orf69, GCSHP5, CTDSPL2, TRMT61B,
OXCT1, CNOT7, PGM2, CWC15, ARHGAP19, TUBBP5, RP11-262H14.11, PHF6, NCAM2, MRPS22, USP30, ERI2, TMEM128, CPSF2, C5orf24, TSNAX, MKRN3, IREB2, TRMT10A, RAB3A, PPP1R2, PRTG, ZNF816, C5orf34, TRIM23,
HDHD2, RCN2, H3-3A, MIS12, ZNF749, HMGN1, ZFP90, BAG4, IFT74, HDAC2, FTCDNL1, ERI1, SLC25A51, ENHO, PABPC5, CNOT6, TIPRL, RP11-755J8.1, LRRC37A15P, GHITM, SCFD1, MRPL35, CCDC126, GRSF1, TMEM33,
CAPRIN1, AP1AR, PIGN, RIOK2, SMIM10L2B, SHOC2, RPL6, TMEM38B, FYTTD1, CAND1, VTA1, ZNF28, THNSL1, POLR1E, ZNF174, STOX1, PPAT, NSUN3, TZMP1, CSPG5, ADAT1, RAB10, MED1, PAK2, TMEM209
